Organism: Caenorhabditis elegans
Source: WormBase phenotype annotations

Genes whose perturbation gives this phenotype (11):
- ced-3 (Cell death protein 3 subunit p17): (allele) WBPaper00051461
- ced-4 (Cell death protein 4): (allele) WBPaper00051461
- ceh-43 (Homeobox domain-containing protein;Homeobox protein ceh-43): (allele) WBPaper00036201
- dopy-3: (allele) WBPaper00036201
- dopy-6: (allele) WBPaper00036201
- ham-1 (Stork-head box protein ham-1): (allele) WBPaper00051461
- lin-17 (Frizzled-4): (allele) WBPaper00036201
- pig-1 (Maternal embryonic leucine zipper kinase): (allele) WBPaper00051461
- trp-4 (Ion transport domain-containing protein): (allele) WBPaper00036201
- vab-3 (Paired box protein 6 homolog): (allele) WBPaper00037789; (RNAi) WBPaper00037789
- ztf-6 (Zinc finger protein ztf-6): (allele) WBPaper00036201

Phenotype: dopaminergic fate atypical
Animals exhibit differential regulation of the dopaminergic fate among the various classes of dopaminergic neurons.
Identifier: WBPhenotype:0001964
Parent terms: is a neuronal cell fate specification variant
